# Kidney (part 5 of 6)

Organism: Homo sapiens
Source: Enrichr library Jensen TISSUES
Set type: genes or proteins expressed in a tissue or cell type
Resource: http://tissues.jensenlab.org/

Genes, continued:
PTPN23, PTPN3, PTPN4, PTPN5, PTPN6, PTPN7, PTPN9, PTPRA, PTPRB, PTPRC, PTPRCAP, PTPRD, PTPRE, PTPRF, PTPRG, PTPRH, PTPRJ, PTPRK, PTPRM, PTPRN2, PTPRO, PTPRQ, PTPRR, PTPRS, PTPRT,
PTPRU, PTRH1, PTRH2, PTRHD1, PTS, PTTG1, PTTG1IP, PTX3, PUDP, PUF60, PUM1, PUM2, PUM3, PURA, PURB, PURG, PUS1, PUS10, PUS3, PUS7, PUS7L, PUSL1, PVALB, PVR, PVRIG,
PWP1, PWP2, PWWP2A, PWWP2B, PWWP3B, PXDC1, PXDN, PXDNL, PXK, PXMP2, PXMP4, PXN, PXT1, PXYLP1, PYCARD, PYCR1, PYCR2, PYCR3, PYGB, PYGL, PYGM, PYGO1, PYGO2, PYHIN1, PYM1,
PYROXD1, PYROXD2, PYURF, PZP, Q5JPA2, Q5VXX5, Q5VZ43, Q5XPU7, Q6ZP70, Q6ZRK0, Q6ZRL6, Q86TS6, Q86VG7, Q8NAS8, Q8NAT4, Q8NAX6, Q9H351, Q9H388, Q9H3B6, Q9H3C3, Q9HAZ8, Q9P184, Q9P1D0, Q9P1G6, Q9P1L5,
Q9UHS9, QARS, QDPR, QKI, QNG1, QPCT, QPCTL, QPRT, QRFP, QRFPR, QRICH1, QRICH2, QRSL1, QSER1, QSOX1, QSOX2, QTGAL, QTMAN, QTRT1, QTRT2, R3HCC1, R3HCC1L, R3HDM1, R3HDM2, R3HDM4,
R3HDML, RAB10, RAB11A, RAB11B, RAB11FIP1, RAB11FIP2, RAB11FIP3, RAB11FIP4, RAB11FIP5, RAB12, RAB13, RAB14, RAB15, RAB17, RAB18, RAB19, RAB1A, RAB1B, RAB20, RAB21, RAB22A, RAB23, RAB24, RAB25, RAB26,
RAB27A, RAB27B, RAB28, RAB29, RAB2A, RAB2B, RAB30, RAB31, RAB32, RAB33A, RAB33B, RAB34, RAB35, RAB36, RAB37, RAB38, RAB39A, RAB39B, RAB3A, RAB3B, RAB3C, RAB3D, RAB3GAP1, RAB3GAP2, RAB3IL1,
RAB3IP, RAB40B, RAB40C, RAB41, RAB43, RAB4A, RAB4B, RAB4BP, RAB5A, RAB5B, RAB5C, RAB5IF, RAB6A, RAB6B, RAB6C, RAB7A, RAB8A, RAB8B, RAB9A, RAB9B, RABAC1, RABEP1, RABEP2, RABEPK, RABGAP1,
RABGAP1L, RABGGTA, RABGGTB, RABIF, RABL2A, RABL2B, RABL3, RABL6, RAC1, RAC2, RAC3, RACGAP1, RACK1, RAD1, RAD17, RAD18, RAD21, RAD21L1, RAD23A, RAD23B, RAD50, RAD51, RAD51AP2, RAD51B, RAD51C,
RAD51D, RAD52, RAD54B, RAD54L, RAD54L2, RAD9A, RAD9B, RADIL, RADX, RAE1, RAET1E, RAF1, RAG1, RAG2, RAI1, RAI14, RAI2, RALA, RALB, RALBP1, RALGAPA1, RALGAPA2, RALGAPB, RALGDS, RALGPS1,
RALGPS2, RALY, RALYL, RAMAC, RAMP1, RAMP2, RAMP3, RAN, RANBP1, RANBP10, RANBP17, RANBP2, RANBP3, RANBP3L, RANBP6, RANBP9, RANGAP1, RANGRF, RAP1A, RAP1B, RAP1GAP, RAP1GAP2, RAP1GDS1, RAP2A, RAP2B,
RAP2C, RAPGEF1, RAPGEF2, RAPGEF3, RAPGEF4, RAPGEF5, RAPGEFL1, RAPH1, RAPSN, RARA, RARB, RARG, RARRES1, RARRES2, RARS1, RARS2, RASA1, RASA2, RASA3, RASA4, RASA4B, RASAL1, RASAL2, RASAL3, RASD1,
RASD2, RASEF, RASGEF1A, RASGEF1B, RASGEF1C, RASGRF1, RASGRF2, RASGRP1, RASGRP2, RASGRP3, RASGRP4, RASIP1, RASL10A, RASL10B, RASL11A, RASL11B, RASL12, RASSF1, RASSF2, RASSF3, RASSF4, RASSF5, RASSF6, RASSF7, RASSF8,
RASSF9, RAVER1, RAVER2, RAX, RB1, RB1CC1, RBAK, RBBP4, RBBP5, RBBP6, RBBP7, RBBP8, RBBP8NL, RBBP9, RBCK1, RBFA, RBFOX1, RBFOX2, RBFOX3, RBIS, RBKS, RBL1, RBL2, RBM10, RBM11,
RBM12, RBM12B, RBM12B-AS1, RBM14, RBM15, RBM15B, RBM17, RBM18, RBM19, RBM20, RBM22, RBM23, RBM25, RBM26, RBM27, RBM28, RBM3, RBM33, RBM34, RBM38, RBM39, RBM41, RBM42, RBM43, RBM44,
RBM45, RBM46, RBM47, RBM48, RBM4B, RBM5, RBM6, RBM7, RBM8A, RBMS1, RBMS2, RBMS3, RBMX, RBMX2, RBMXL1, RBMXL2, RBMXL3, RBP1, RBP2, RBP4, RBP5, RBP7, RBPJ, RBPMS, RBPMS2,
RBSN, RC3H1, RC3H2, RCAN1, RCAN2, RCAN3, RCBTB1, RCBTB2, RCC1, RCC1L, RCC2, RCCD1, RCE1, RCHY1, RCL1, RCN1, RCN2, RCN3, RCOR1, RCOR2, RCOR3, RCSD1, RDH10, RDH11, RDH12,
RDH13, RDH14, RDH5, RDH8, RDM1, RDX, REC114, REC8, RECK, RECQL, RECQL5, REDIC1, REEP1, REEP3, REEP4, REEP5, REEP6, REG1A, REG1B, REG3A, REG3G, REG4, REL, RELA, RELB,
RELCH, RELL1, RELL2, RELN, REM1, REM2, REN, RENBP, REP15, REPIN1, REPS1, REPS2, RER1, RERE, RERG, RERGL, RESF1, RESP18, REST, RET, RETN, RETNLB, RETREG1, RETREG2, RETREG3,
RETSAT, REV1, REV3L, REX1BD, REXO1, REXO1L11P, REXO2, REXO4, RFC1, RFC2, RFC3, RFC4, RFC5, RFESD, RFFL, RFK, RFLNA, RFLNB, RFNG, RFPL3S, RFPL4A, RFT1, RFTN1, RFTN2, RFWD3,
RFX1, RFX2, RFX3, RFX5, RFX6, RFX7, RFXANK, RFXAP, RGCC, RGL1, RGL2, RGL3, RGL4, RGMA, RGMB, RGN, RGP1, RGPD1, RGPD3, RGPD4, RGPD6, RGPD8, RGS1, RGS10, RGS11,
RGS12, RGS13, RGS14, RGS16, RGS17, RGS18, RGS19, RGS2, RGS22, RGS3, RGS4, RGS5, RGS6, RGS7, RGS7BP, RGS9, RGS9BP, RHAG, RHBDD1, RHBDD2, RHBDD3, RHBDF1, RHBDF2, RHBDL1, RHBDL2,
RHBDL3, RHBG, RHCE, RHCG, RHD, RHEB, RHEBL1, RHEX, RHNO1, RHOA, RHOB, RHOBTB1, RHOBTB2, RHOBTB3, RHOC, RHOD, RHOF, RHOG, RHOH, RHOJ, RHOQ, RHOT1, RHOT2, RHOU, RHOV,
RHOXF1, RHOXF2, RHOXF2B, RHPN1, RHPN2, RIBC1, RIBC2, RIC1, RIC3, RIC8A, RIC8B, RICTOR, RIDA, RIF1, RIGI, RIIAD1, RILP, RILPL1, RILPL2, RIMBP2, RIMKLA, RIMKLB, RIMOC1, RIMS1, RIMS2,
RIMS4, RIN1, RIN2, RIN3, RING1, RINL, RINT1, RIOK1, RIOK2, RIOK3, RIOX2, RIPK1, RIPK2, RIPK3, RIPK4, RIPOR1, RIPOR2, RIPOR3, RIPPLY1, RIPPLY2, RIPPLY3, RIT1, RIT2, RITA1, RLF,
RLIG1, RLIM, RLN3, RMC1, RMDN1, RMDN2, RMDN3, RMI1, RMI2, RMND1, RMND5A, RMND5B, RMP64, RNASE1, RNASE10, RNASE11, RNASE2, RNASE3, RNASE4, RNASE6, RNASE7, RNASE8, RNASE9, RNASEH1, RNASEH2A,
RNASEH2B, RNASEH2C, RNASEK, RNASEK-C17orf49, RNASEL, RND2, RND3, RNF10, RNF103, RNF11, RNF111, RNF112, RNF113A, RNF113B, RNF114, RNF115, RNF121, RNF122, RNF123, RNF125, RNF126, RNF128, RNF13, RNF130, RNF133,
RNF135, RNF138, RNF139, RNF14, RNF141, RNF144A, RNF144B, RNF145, RNF146, RNF148, RNF149, RNF150, RNF151, RNF152, RNF157, RNF166, RNF167, RNF168, RNF169, RNF17, RNF170, RNF175, RNF180, RNF181, RNF182,
RNF183, RNF185, RNF186, RNF187, RNF19A, RNF19B, RNF2, RNF20, RNF207, RNF208, RNF212, RNF212B, RNF213, RNF214, RNF215, RNF216, RNF217, RNF220, RNF222, RNF24, RNF25, RNF26, RNF31, RNF32, RNF32-DT,
RNF34, RNF38, RNF39, RNF4, RNF40, RNF41, RNF43, RNF44, RNF5, RNF6, RNF7, RNF8, RNFT1, RNFT2, RNGTT, RNH1, RNLS, RNMT, RNPC3, RNPEP, RNPEPL1, RNPS1, RO60, ROBO1, ROBO2,
ROBO3, ROBO4, ROCK1, ROCK2, ROGDI, ROM1, ROMO1, ROPN1, ROPN1B, ROPN1L, ROR1, ROR2, RORA, RORB, RORC, ROS1, RP1, RP1-241P17, RP2, RP9, RPA1, RPA2, RPA3, RPAIN, RPAP1,
RPAP2, RPAP3, RPE, RPF1, RPF2, RPGR, RPGRIP1, RPGRIP1L, RPH3AL, RPIA, RPL10, RPL10A, RPL10L, RPL11, RPL12, RPL13, RPL13A, RPL14, RPL15, RPL17-C18orf32, RPL18, RPL18A, RPL19, RPL21, RPL22,
RPL22L1, RPL23, RPL23A, RPL24, RPL26, RPL26L1, RPL27, RPL27A, RPL28, RPL29, RPL3, RPL30, RPL31, RPL32, RPL34, RPL35, RPL35A, RPL36, RPL36A, RPL36AL, RPL37, RPL37A, RPL38, RPL39, RPL39L,
RPL3L, RPL4, RPL41, RPL5, RPL6, RPL7, RPL7A, RPL7L1, RPL8, RPL9, RPLP0, RPLP1, RPLP2, RPN1, RPN2, RPP14, RPP21, RPP25, RPP25L, RPP30, RPP38, RPP38-DT, RPP40, RPRD1A, RPRD1B,
RPRD2, RPRML, RPS10, RPS11, RPS12, RPS13, RPS14, RPS15, RPS15A, RPS16, RPS17, RPS18, RPS19, RPS19BP1, RPS2, RPS20, RPS21, RPS23, RPS24, RPS25, RPS26, RPS27, RPS27A, RPS27L, RPS28,
RPS29, RPS3, RPS3A, RPS4X, RPS4Y1, RPS4Y2, RPS5, RPS6, RPS6KA1, RPS6KA2, RPS6KA3, RPS6KA4, RPS6KA5, RPS6KA6, RPS6KB1, RPS6KB2, RPS6KC1, RPS6KL1, RPS7, RPS8, RPS9, RPSA, RPSA2, RPTOR, RPUSD1,
RPUSD2, RPUSD3, RPUSD4, RRAD, RRAGA, RRAGB, RRAGC, RRAGD, RRAS, RRAS2, RRBP1, RREB1, RRH, RRM1, RRM2, RRM2B, RRN3, RRP1, RRP12, RRP15, RRP1B, RRP36, RRP7A, RRP8, RRP9,
RRS1, RS1, RSAD1, RSAD2, RSBN1, RSBN1L, RSF1, RSKR, RSL1D1, RSL24D1, RSPH1, RSPH10B, RSPH10B2, RSPH14, RSPH3, RSPH4A, RSPH6A, RSPH9, RSPO1, RSPO2, RSPO3, RSPRY1, RSRC1, RSRC2, RSRP1,
RSU1, RTBDN, RTCA, RTCB, RTEL1-TNFRSF6B, RTF1, RTF2, RTKN, RTKN2, RTL10, RTL3, RTL4, RTL5, RTL6, RTL8A, RTL8B, RTL8C, RTL9, RTN1, RTN2, RTN3, RTN4, RTN4IP1, RTN4R, RTN4RL1,
RTN4RL2, RTP2, RTP3, RTP4, RTP5, RTRAF, RTTN, RUBCN, RUBCNL, RUFY1, RUFY2, RUFY3, RUFY4, RUMY3, RUNDC1, RUNDC3A, RUNDC3B, RUNX1, RUNX1T1, RUNX2, RUSC1, RUSC2, RUSF1, RUVBL1, RUVBL2,
RWDD1, RWDD2A, RWDD2B, RWDD3, RWDD4, RXFP1, RXFP3, RXRA, RXRB, RXRG, RXYLT1, RYBP, RYK, RYR2, RYR3, S100A1, S100A10, S100A11, S100A12, S100A13, S100A14, S100A16, S100A2, S100A3, S100A4,
S100A5, S100A6, S100A7, S100A7P3, S100A8, S100A9, S100B, S100G, S100P, S100PBP, S100Z, S1PR1, S1PR3, S1PR4, SAA1, SAA2, SAA4, SAAL1, SAC3D1, SACK1A, SACK1B, SACK1C, SACK1D, SACK1E, SACK1F,
SACK1G, SACK1H, SACM1L, SACS, SAE1, SAFB, SAFB2, SAGE1, SALL1, SALL2, SALL4, SAMD1, SAMD10, SAMD11, SAMD12, SAMD13, SAMD14, SAMD15, SAMD3, SAMD4A, SAMD4B, SAMD5, SAMD7, SAMD8, SAMD9,
SAMD9L, SAMHD1, SAMM50, SAMSN1, SAMTOR, SANBR, SAP130, SAP18, SAP25, SAP30, SAP30BP, SAP30L, SAPCD1, SAPCD2, SAR1A, SAR1B, SARAF, SARDH, SARM1, SARNP, SARS1, SARS2, SART1, SART3, SASH1,
SASH3, SASS6, SAT1, SAT2, SATB1, SATB2, SATL1, SAV1, SAXO1, SAXO2, SAXO4, SAXO5, SAXO6, SAYSD1, SBDS, SBF1, SBF2, SBK2, SBNO1, SBNO2, SBSPON, SC5D, SCAF1, SCAF11, SCAF4,
SCAF8, SCAI, SCAMP2, SCAMP3, SCAMP4, SCAMP5, SCAND1, SCAND3, SCAP, SCAPER, SCARA3, SCARA5, SCARB1, SCARB2, SCARF1, SCARF2, SCCPDH, SCD, SCD5, SCEL, SCFD1, SCFD2, SCG2, SCG5, SCGB1C1,
SCGB1D2, SCGB1D4, SCGB2A2, SCGB2B2, SCGN, SCIMP, SCIN, SCLT1, SCLY, SCMH1, SCML1, SCN10A, SCN11A, SCN1A, SCN1B, SCN2A, SCN2B, SCN3A, SCN3B, SCN4A, SCN4B, SCN7A, SCN8A, SCN9A, SCNM1,
SCNN1A, SCNN1B, SCNN1D, SCNN1G, SCO1, SCO2, SCOC, SCP2, SCP2D1, SCP2D1-AS1, SCPEP1, SCRG1, SCRIB, SCRN1, SCRN2, SCRN3, SCRT1, SCTR, SCUBE1, SCUBE2, SCUBE3, SCX, SCYL1, SCYL2, SCYL3,
SDAD1, SDC1, SDC2, SDC3, SDC4, SDCBP, SDCBP2, SDCCAG8, SDE2, SDF2, SDF2L1, SDF4, SDHA, SDHAF1, SDHAF2, SDHAF3, SDHAF4, SDHB, SDHC, SDHD, SDK1, SDR16C5, SDR39U1, SDR42E1, SDR42E2,
SDR9C7, SDS, SDSL, SEBOX, SEC11A, SEC11C, SEC13, SEC14L1, SEC14L2, SEC14L3, SEC14L5, SEC14L6, SEC16A, SEC16B, SEC22A, SEC22C, SEC23A, SEC23B, SEC23IP, SEC24A, SEC24B, SEC24C, SEC24D, SEC31A, SEC31B,
SEC61A1, SEC61A2, SEC61B, SEC61G, SEC62, SEC63, SECISBP2, SECISBP2L, SECTM1, SEH1L, SEL1L, SEL1L3, SELE, SELENBP1, SELENOF, SELENOH, SELENOI, SELENOK, SELENOM, SELENON, SELENOO, SELENOS, SELENOT, SELENOW, SELL,
SELP, SELPLG, SEM1, SEMA3A, SEMA3C, SEMA3D, SEMA3E, SEMA3F, SEMA3G, SEMA4A, SEMA4B, SEMA4C, SEMA4D, SEMA4F, SEMA4G, SEMA5A, SEMA5B, SEMA6A, SEMA6B, SEMA6C, SEMA6D, SEMA7A, SEMG2, SENP1, SENP2,
SENP3, SENP5, SENP6, SENP7, SENP8, SEPHS1, SEPHS2, SEPSECS, SEPTIN1, SEPTIN10, SEPTIN11, SEPTIN12, SEPTIN14, SEPTIN2, SEPTIN3, SEPTIN4, SEPTIN5, SEPTIN6, SEPTIN7, SEPTIN8, SEPTIN9, SERAC1, SERBP1, SERF1A, SERF1B,
SERF2, SERGEF, SERHL2, SERINC1, SERINC2, SERINC3, SERINC4, SERINC5, SERP1, SERP2, SERPINA1, SERPINA10, SERPINA3, SERPINA4, SERPINA5, SERPINA6, SERPINA7, SERPINB1, SERPINB10, SERPINB12, SERPINB3, SERPINB4, SERPINB5, SERPINB6, SERPINB8,
SERPINB9, SERPINC1, SERPIND1, SERPINE1, SERPINE2, SERPINF1, SERPINF2, SERPING1, SERPINH1, SERPINI1, SERPINI2, SERTAD1, SERTAD2, SERTAD3, SERTAD4, SESN1, SESN2, SESN3, SESTD1, SET, SETBP1, SETD1A, SETD1B, SETD2, SETD3,
SETD4, SETD5, SETD6, SETD7, SETD9, SETDB1, SETDB2, SETMAR, SETX, SEZ6, SEZ6L2, SF1, SF3A1, SF3A2, SF3A3, SF3B1, SF3B2, SF3B3, SF3B4, SF3B5, SF3B6, SFI1, SFMBT1, SFMBT2, SFN,
SFPQ, SFR1, SFRP1, SFRP2, SFRP4, SFRP5, SFSWAP, SFT2D1, SFT2D2, SFT2D3, SFTA3, SFTPA1, SFTPA2, SFTPB, SFTPC, SFXN1, SFXN2, SFXN3, SFXN4, SFXN5, SGCA, SGCB, SGCD, SGCE, SGCG,
SGCZ, SGF29, SGIP1, SGK1, SGK2, SGMS1, SGMS2, SGO1, SGO2, SGPL1, SGPP1, SGPP2, SGSH, SGSM1, SGSM2, SGSM3, SGTA, SGTB, SH2B1, SH2B2, SH2B3, SH2D1B, SH2D2A, SH2D3A, SH2D3C,
SH2D4A, SH2D4B, SH2D5, SH2D6, SH2D7, SH3BGR, SH3BGRL, SH3BGRL2, SH3BGRL3, SH3BP1, SH3BP2, SH3BP4, SH3BP5, SH3BP5L, SH3D19, SH3GL1, SH3GL2, SH3GL3, SH3GLB1, SH3GLB2, SH3KBP1, SH3PXD2A, SH3PXD2B, SH3RF1, SH3RF2,
SH3RF3, SH3TC1, SH3TC2, SH3YL1, SHANK1, SHANK2, SHANK3, SHARPIN, SHB, SHBG, SHC1, SHC2, SHC3, SHCBP1, SHCBP1L, SHD, SHE, SHF, SHFL, SHH, SHISA2, SHISA3, SHISA4, SHISA5, SHISA6,
SHISA7, SHISA9, SHISAL1, SHISAL2B, SHKBP1, SHLD1, SHLD2, SHMT1, SHMT2, SHOC1, SHOC2, SHPK, SHPRH, SHQ1, SHROOM1, SHROOM2, SHROOM3, SHROOM4, SHTN1, SI, SIAE, SIAH1, SIAH2, SIAH3, SIDT1,
SIDT2, SIGIRR, SIGLEC1, SIGLEC10, SIGLEC5, SIGLEC6, SIGLEC7, SIGLEC8, SIGLEC9, SIGLECL1, SIGMAR1, SIK1, SIK2, SIK3, SIKE1, SIL1, SIM1, SIM2, SIMC1, SIN3A, SIN3B, SINHCAF, SIPA1, SIPA1L1, SIPA1L2,
SIPA1L3, SIRAL1, SIRAL2, SIRPA, SIRPB1, SIRPB2, SIRPD, SIRT1, SIRT2, SIRT3, SIRT4, SIRT5, SIRT6, SIRT7, SIT1, SIVA1, SIX1, SIX2, SIX4, SIX5, SKA1, SKA2, SKA3, SKAP1, SKAP2,
SKI, SKIC2, SKIC3, SKIC8, SKIDA1, SKIL, SKOR2, SKP1, SKP2, SLA, SLAIN1, SLAIN2, SLAMF1, SLAMF6, SLAMF7, SLAMF8, SLAMF9, SLBP, SLC10A1, SLC10A2, SLC10A3, SLC10A4, SLC10A6, SLC10A7, SLC11A1,
SLC11A2, SLC12A1, SLC12A2, SLC12A3, SLC12A4, SLC12A5, SLC12A6, SLC12A7, SLC12A8, SLC12A9, SLC13A1, SLC13A2, SLC13A3, SLC13A4, SLC14A1, SLC14A2, SLC15A1, SLC15A2, SLC15A3, SLC15A4, SLC15A5, SLC16A1, SLC16A10, SLC16A11, SLC16A12,
SLC16A13, SLC16A14, SLC16A2, SLC16A3, SLC16A4, SLC16A5, SLC16A6, SLC16A7, SLC16A9, SLC17A1, SLC17A2, SLC17A3, SLC17A4, SLC17A5, SLC17A6, SLC17A7, SLC17A8, SLC17A9, SLC18A2, SLC18A3, SLC18B1, SLC19A1, SLC19A2, SLC19A3, SLC1A1,
SLC1A3, SLC1A4, SLC1A5, SLC1A6, SLC1A7, SLC20A1, SLC20A2, SLC22A1, SLC22A11, SLC22A12, SLC22A13, SLC22A14, SLC22A15, SLC22A16, SLC22A17, SLC22A2, SLC22A23, SLC22A24, SLC22A25, SLC22A3, SLC22A4, SLC22A5, SLC22A6, SLC22A7, SLC22A8,
SLC22A9, SLC23A1, SLC23A2, SLC23A3, SLC24A1, SLC24A2, SLC24A3, SLC24A4, SLC25A1, SLC25A10, SLC25A11, SLC25A12, SLC25A13, SLC25A14, SLC25A15, SLC25A16, SLC25A17, SLC25A18, SLC25A19, SLC25A2, SLC25A20, SLC25A21, SLC25A22, SLC25A23, SLC25A24,
SLC25A25, SLC25A26, SLC25A27, SLC25A28, SLC25A29, SLC25A3, SLC25A30, SLC25A31, SLC25A32, SLC25A33, SLC25A34, SLC25A35, SLC25A36, SLC25A37, SLC25A38, SLC25A39, SLC25A4, SLC25A40, SLC25A41, SLC25A42, SLC25A43, SLC25A44, SLC25A45, SLC25A46, SLC25A47,
SLC25A48, SLC25A5, SLC25A51, SLC25A53, SLC25A6, SLC26A1, SLC26A11, SLC26A2, SLC26A3, SLC26A4, SLC26A6, SLC26A7, SLC26A8, SLC26A9, SLC27A1, SLC27A2, SLC27A3, SLC27A4, SLC27A5, SLC27A6, SLC28A1, SLC28A2, SLC28A3, SLC29A1, SLC29A2,
SLC29A3, SLC29A4, SLC2A1, SLC2A10, SLC2A11, SLC2A12, SLC2A13, SLC2A14, SLC2A2, SLC2A3, SLC2A4, SLC2A4RG, SLC2A5, SLC2A6, SLC2A7, SLC2A8, SLC2A9, SLC30A1, SLC30A10, SLC30A2, SLC30A3, SLC30A4, SLC30A5, SLC30A6, SLC30A7,
SLC30A8, SLC30A9, SLC31A1, SLC31A2, SLC32A1, SLC33A1, SLC33A2, SLC34A1, SLC34A2, SLC34A3, SLC35A1, SLC35A2, SLC35A3, SLC35A4, SLC35A5, SLC35B1, SLC35B2, SLC35B3, SLC35B4, SLC35C1, SLC35D1, SLC35D2, SLC35D3, SLC35D4, SLC35E1,
SLC35E2A, SLC35E2B, SLC35E3, SLC35F1, SLC35F2, SLC35F3, SLC35F4, SLC35F5, SLC35F6, SLC35G1, SLC35G2, SLC35H1, SLC36A1, SLC36A2, SLC36A4, SLC37A1, SLC37A2, SLC37A3, SLC38A1, SLC38A10, SLC38A11, SLC38A12, SLC38A2, SLC38A4, SLC38A5,
SLC38A6, SLC38A7, SLC38A9, SLC39A1, SLC39A10, SLC39A11, SLC39A13, SLC39A14, SLC39A2, SLC39A3, SLC39A4, SLC39A5, SLC39A6, SLC39A7, SLC39A8, SLC39A9, SLC3A1, SLC3A2, SLC40A1, SLC41A1, SLC41A2, SLC41A3, SLC43A1, SLC43A2, SLC43A3,
SLC44A1, SLC44A2, SLC44A3, SLC44A4, SLC44A5, SLC45A1, SLC45A3, SLC45A4, SLC46A1, SLC46A2, SLC46A3, SLC47A1, SLC47A2, SLC48A1, SLC49A3, SLC49A4, SLC4A1, SLC4A10, SLC4A11, SLC4A1AP, SLC4A2, SLC4A3, SLC4A4, SLC4A5, SLC4A7,
SLC4A8, SLC4A9, SLC50A1, SLC51A, SLC51B, SLC52A1, SLC52A2, SLC52A3, SLC5A1, SLC5A10, SLC5A11, SLC5A12, SLC5A2, SLC5A3, SLC5A4, SLC5A5, SLC5A6, SLC5A9, SLC60A1, SLC60A2, SLC61A1, SLC66A1, SLC66A1LP, SLC66A2, SLC66A3,
SLC67A1, SLC67A2, SLC68A1, SLC6A1, SLC6A11, SLC6A12, SLC6A13, SLC6A14, SLC6A15, SLC6A16, SLC6A17, SLC6A18, SLC6A19, SLC6A2, SLC6A20, SLC6A3, SLC6A5, SLC6A6, SLC6A7, SLC6A8, SLC6A9, SLC71A1, SLC71A2, SLC71A3P, SLC75A1,
SLC7A1, SLC7A10, SLC7A13, SLC7A14, SLC7A2, SLC7A3, SLC7A4, SLC7A5, SLC7A6, SLC7A6OS, SLC7A7, SLC7A8, SLC7A9, SLC8A1, SLC8A2, SLC8A3, SLC8B1, SLC9A1, SLC9A2, SLC9A3, SLC9A4, SLC9A5, SLC9A6, SLC9A7, SLC9A8,
SLC9A9, SLC9B1, SLC9B2, SLC9C2, SLC9D1, SLCO2A1, SLCO2B1, SLCO3A1, SLCO4A1, SLCO4C1, SLCO5A1, SLCO6A1, SLF1, SLF2, SLFN11, SLFN12, SLFN12L, SLFN13, SLFN14, SLFN5, SLIRP, SLIRP-OT1, SLIT1, SLIT2, SLIT3,
SLITRK1, SLITRK2, SLITRK3, SLITRK4, SLITRK5, SLITRK6, SLK, SLMAP, SLN, SLPI, SLTM, SLU7, SLURP1, SLX1B, SLX4, SLX4IP, SLX9, SMAD1, SMAD2, SMAD3, SMAD4, SMAD5, SMAD6, SMAD7, SMAD9,
SMAGP, SMAP1, SMAP2, SMARCA1, SMARCA2, SMARCA4, SMARCA5, SMARCAD1, SMARCAL1, SMARCB1, SMARCC1, SMARCC2, SMARCD1, SMARCD2, SMARCD3, SMARCE1, SMC1A, SMC2, SMC3, SMC4, SMC5, SMC6, SMCO2, SMCO3, SMCO4,
SMCR8, SMDT1, SMG1, SMG5, SMG6, SMG7, SMG8, SMG9, SMIM10, SMIM11, SMIM14, SMIM15, SMIM19, SMIM2, SMIM20, SMIM23, SMIM24, SMIM29, SMIM5, SMIM7, SMIM8, SMN1, SMN2, SMNDC1, SMO,
SMOC1, SMOC2, SMOX, SMPD1, SMPD2, SMPD3, SMPD4, SMPDL3A, SMPDL3B, SMR3A, SMS, SMTN, SMTNL1, SMTNL2, SMU1, SMUG1, SMURF1, SMURF2, SMYD1, SMYD2, SMYD3, SMYD4, SMYD5, SNAI1, SNAI2,
SNAI3, SNAP23, SNAP25, SNAP29, SNAP47, SNAP91, SNAPC1, SNAPC2, SNAPC3, SNAPC4, SNAPC5, SNAPIN, SNCA, SNCAIP, SNCB, SNCG, SND1, SNED1, SNF8, SNHG16, SNHG32, SNIP1, SNN, SNORC, SNRK,
SNRNP200, SNRNP25, SNRNP27, SNRNP35, SNRNP40, SNRNP48, SNRNP70, SNRPA, SNRPA1, SNRPB, SNRPB2, SNRPC, SNRPD1, SNRPD2, SNRPD3, SNRPE, SNRPF, SNRPG, SNRPN, SNTA1, SNTB1, SNTB2, SNTN, SNU13, SNUPN,
SNURF, SNW1, SNX1, SNX10, SNX11, SNX12, SNX13, SNX14, SNX15, SNX16, SNX17, SNX18, SNX19, SNX2, SNX20, SNX21, SNX22, SNX24, SNX25, SNX27, SNX29, SNX3, SNX30, SNX31, SNX32,
SNX33, SNX4, SNX5, SNX6, SNX7, SNX8, SNX9, SOAT1, SOAT2, SOBP, SOCS1, SOCS2, SOCS3, SOCS4, SOCS5, SOCS6, SOCS7, SOD1, SOD2, SOD3, SOFU1, SON, SORBS1, SORBS2, SORBS3,
SORCS1, SORCS2, SORCS3, SORD, SORL1, SORT1, SOS1, SOS2, SOST, SOSTDC1, SOWAHA, SOWAHB, SOWAHC, SOWAHD, SOX1, SOX11, SOX12, SOX13, SOX15, SOX17, SOX18, SOX2, SOX3, SOX30, SOX4,
SOX5, SOX6, SOX7, SOX8, SOX9, SP1, SP100, SP110, SP140L, SP2, SP3, SP4, SP6, SP7, SP8, SP9, SPA17, SPACA5, SPACA9, SPACDR, SPAG1, SPAG16, SPAG17, SPAG4, SPAG5,
SPAG6, SPAG7, SPAG8, SPAG9, SPANXB1, SPANXC, SPANXD, SPANXN4, SPARC, SPARCL1, SPART, SPAST, SPATA12, SPATA13, SPATA16, SPATA17, SPATA18, SPATA2, SPATA20, SPATA21, SPATA24, SPATA25, SPATA2L, SPATA31D1, SPATA31E1,
SPATA31F1, SPATA31G1, SPATA31H1, SPATA32, SPATA33, SPATA45, SPATA46, SPATA6, SPATA6L, SPATA7, SPATA9, SPATC1, SPATC1L, SPATS2, SPATS2L, SPC25, SPCS1, SPCS2, SPCS3, SPDL1, SPDYC, SPDYE1, SPDYE2, SPDYE3, SPDYE4,
SPDYE6, SPECC1, SPECC1L, SPEF1, SPEF2, SPEG, SPEN, SPESP1, SPG11, SPG21, SPG7, SPHAR, SPHK1, SPHK2, SPHKAP, SPI1, SPIC, SPICE1, SPIDR, SPIN1, SPIN2A, SPIN2B, SPIN3, SPIN4, SPINDOC,
SPINK1, SPINK13, SPINK2, SPINK4, SPINK5, SPINK6, SPINK9, SPINT1, SPINT2, SPINT4, SPIRE1, SPIRE2, SPMAP1, SPMIP10, SPMIP2, SPMIP3, SPMIP4, SPMIP5, SPMIP6, SPMIP7, SPMIP8, SPMIP9, SPNS1, SPNS2, SPNS3,
SPOCD1, SPOCK1, SPOCK2, SPOCK3, SPON2, SPOP, SPOPL, SPOUT1, SPP1, SPP2, SPPL2A, SPPL3, SPR, SPRED1, SPRED2, SPRING1, SPRTN, SPRY1, SPRY2, SPRY3, SPRY4, SPRYD3, SPRYD4, SPRYD7, SPSB1,
SPSB3, SPTA1, SPTAN1, SPTB, SPTBN1, SPTBN2, SPTBN4, SPTLC1, SPTLC2, SPTLC3, SPTSSA, SPTY2D1, SPX, SPZ1, SQLE, SQOR, SQSTM1, SRA1, SRARP, SRBD1, SRC, SRCAP, SRCIN1, SRD5A1, SRD5A3,
SREBF1, SREBF2, SREK1, SREK1IP1, SRF, SRFBP1, SRGAP1, SRGAP2, SRGAP3, SRGN, SRI, SRL, SRM, SRMS, SRP14, SRP19, SRP54, SRP68, SRP72, SRP9, SRPK1, SRPK2, SRPK3, SRPRA, SRPRB,
SRPX, SRPX2, SRR, SRRD, SRRM1, SRRM2, SRRM3, SRRM4, SRRM5, SRRT, SRSF1, SRSF10, SRSF11, SRSF12, SRSF2, SRSF3, SRSF4, SRSF5, SRSF6, SRSF7, SRSF9, SRXN1, SS18, SS18L1, SS18L2,
SSB, SSBP1, SSBP2, SSBP3, SSBP4, SSC4D, SSC5D, SSH1, SSH2, SSH3, SSMEM1, SSNA1, SSPN, SSR1, SSR2, SSR3, SSR4, SSRP1, SST, SSTR1, SSTR2, SSTR4, SSU72, SSX2, SSX2IP,
ST13, ST14, ST18, ST20, ST3GAL1, ST3GAL2, ST3GAL3, ST3GAL4, ST3GAL5, ST3GAL6, ST6GAL1, ST6GAL2, ST6GALNAC1, ST6GALNAC2, ST6GALNAC3, ST6GALNAC4, ST6GALNAC6, ST7, ST7-OT4, ST7L, ST8SIA1, ST8SIA2, ST8SIA3, ST8SIA4, ST8SIA6,
STAB1, STAB2, STAC, STAC2, STAG1, STAG2, STAG3, STAM, STAM2, STAMBP, STAMBPL1, STAP1, STAP2, STAR, STARD10, STARD13, STARD3, STARD3NL, STARD4, STARD5, STARD6, STARD7, STARD8, STARD9, STAT1,
STAT2, STAT3, STAT4, STAT5A, STAT5B, STAT6, STAU1, STAU2, STBD1, STC1, STC2, STEAP1, STEAP2, STEAP3, STEAP4, STEEP1, STIM1, STIM2, STIMATE-MUSTN1, STING1, STIP1, STK10, STK11, STK11IP, STK16,
STK17A, STK17B, STK25, STK26, STK3, STK31, STK32A, STK32B, STK32C, STK33, STK35, STK36, STK38, STK38L, STK39, STK4, STK40, STKLD1, STMN1, STMN2, STMN3, STMN4, STN1, STOM, STOML1,
STOML2, STOML3, STON1, STON2, STOX1, STOX2, STPG1, STPG2, STPG3, STPG4, STRA13, STRA6, STRA8, STRADB, STRAP, STRBP, STRC, STRIP1, STRIP2, STRN, STRN3, STRN4, STS, STT3A, STT3B,
STUB1, STUM, STX10, STX11, STX12, STX16, STX17, STX18, STX19, STX1A, STX1B, STX2, STX3, STX4, STX5, STX6, STX7, STX8, STXBP1, STXBP2, STXBP3, STXBP4, STXBP5, STXBP6, STYK1,
STYX, STYXL1, SUB1, SUCLA2, SUCLG1, SUCLG2, SUCNR1, SUCO, SUDS3, SUFU, SUGCT, SUGP1, SUGP2, SUGT1, SULF1, SULF2, SULT1A1, SULT1A2, SULT1A3, SULT1A4, SULT1B1, SULT1C2, SULT1C3, SULT1C4, SULT1E1,
SULT2A1, SULT2B1, SULT4A1, SUMF1, SUMF2, SUMO1, SUMO2, SUMO3, SUMO4, SUN1, SUN2, SUOX, SUPT16H, SUPT20H, SUPT3H, SUPT4H1, SUPT5H, SUPT6H, SUPT7L, SUPV3L1, SURF1, SURF2, SURF4, SURF6, SUSD1,
SUSD2, SUSD3, SUSD4, SUSD5, SUSD6, SUV39H1, SUV39H2, SUZ12, SV2A, SV2B, SV2C, SVBP, SVEP1, SVIL, SVIP, SVOP, SVOPL, SWAP70, SWI5, SWSAP1, SWT1, SYAP1, SYBU, SYCE1, SYCE1L,
SYCE3, SYCN, SYCP1, SYCP2, SYCP2L, SYCP3, SYDE1, SYDE2, SYF2, SYK, SYMPK, SYN1, SYN3, SYNC, SYNCRIP, SYNDIG1, SYNDIG1L, SYNE1, SYNE2, SYNE3, SYNGAP1, SYNGR1, SYNGR2, SYNGR3, SYNGR4,
SYNJ1, SYNJ2, SYNJ2BP, SYNM, SYNPO, SYNPO2, SYNPO2L, SYNPR, SYNRG, SYP, SYPL1, SYPL2, SYS1, SYT1, SYT10, SYT11, SYT12, SYT13, SYT14, SYT15, SYT16, SYT17, SYT2, SYT4, SYT5,
SYT6, SYT7, SYT8, SYT9, SYTL2, SYTL3, SYTL4, SYTL5, SYVN1, SZRD1, SZT2, TAAR1, TAAR5, TAB1, TAB2, TAB3, TAC1, TAC4, TACC1, TACC2, TACC3, TACO1, TACR1, TACR3, TACSTD2,
TADA1, TADA2A, TADA2B, TADA3, TAF1, TAF10, TAF11, TAF12, TAF13, TAF15, TAF1A, TAF1B, TAF1C, TAF1D, TAF1L, TAF2, TAF3, TAF4, TAF4B, TAF5, TAF5L, TAF6, TAF6L, TAF7, TAF7L
